Organism: Rattus norvegicus
Source: miEAA, miRWalk GO mature

microRNAs (1):
- rno-miR-34a-5p

microRNA set: GO0048103 somatic stem cell division
